TG(22:5(4Z,7Z,10Z,13Z,16Z)/22:0/18:3(9Z,12Z,15Z))
Homo sapiens, Harmonizome dataset HMDB Metabolites of Enzymes

Link: http://www.hmdb.ca/metabolites/HMDB54950
Set type: metabolite
Association: protein-metabolite associations by manual literature curation
Measurement: association by literature curation

Genes (34):
CEL, PNPLA3, P4HB, CPT2, LIPG, LIPC, LIPF, DGAT2, CES1, PNPLA4, MOGAT1, CETP, LIPA, PLB1, MOGAT2, PNLIPRP1, LIPE, MTTP, APOE, APOA5, CPT1A, DGAT1, CD36, APOA1, APOB,
MGLL, APOA4, APOC3, CPT1B, PNLIP, PNLIPRP2, SLC27A1, LPL, MOGAT3
